Organism: Homo sapiens
Source: Enrichr library ARCHS4 Cell-lines
Set type: genes most highly and specifically expressed in a cell line or tissue across uniformly processed public RNA-seq samples
Resource: http://amp.pharm.mssm.edu/archs4

Genes (2395):
CNFN SPIN4 NKD2 GABRA2 BARX1 DSG2 GJC1 GOLGA6D XPOTP1 HNRNPA3P7 PRKCI TMEM266 RPL5P23 RTN4R LRP3 AGTR1 TRIM9 HPGD NUTM2A STARD7 EGFEM1P RPSAP49 CNTFR HNRNPA1P8 NPM1P22
SPATA25 RPL34P31 LRFN5 SOCS5P4 VGLL4 RPS7P10 WNK2 EXD1 BLOC1S5 SLC35A5 FANCC HNRNPA1P61 FOXG1 HSP90AA5P LRRC37A13P NDUFB4P5 AKT3 NIN RPSAP8 RPLP0P1 RBBP4P1 WNT5B CRACR2A PJVK HTR2A
SIAH3 GGTA2P TMEM117 BRCA2 SETP20 KCNJ8 CADM2 AHCY ZNF572 GARIN6 CDS1 TM7SF3 NME1-NME2 SEMA3G TLCD5 FAM171B PCBP2 NACAD HMGB1P10 DCHS2 YPEL1 TIGD4 RPL7AP8 CHAD PXMP2
PTPRD PRKAA2 GCA NRN1 MEGF9 PVRIG2P PAICS SEPTIN3 SPCS2P4 ZNF280C SERAC1 TNFRSF13B COMMD2 RMND5A DDX10P2 EYA4 ATP6V1A TBX20 ATP6V1G1P3 MACROD2 GXYLT1 ASIC2 PSMC1P2 E2F7 FAM209B
UPF3AP3 HNRNPA1P30 RAB3A CFAP20 BCLAF1P1 G6PC3 ASIC1 LDHD PCOTH FAM117B LRRN1 MSRB3 DIS3 MICU2 CPED1 FREM2 WDR3 ZBTB45P1 HERC5 CACNA1D GNAL RPL32P31 ADGRA3 RPRD2 PRR30
B3GALNT2P1 HTR4 TSNARE1 OGN SLC25A30 CA10 SEPTIN4 FOXP3 ZNF733P RPS4XP22 NUDT21 RTL5 HS3ST5 CD36 FBXO45 KRT35 CNTNAP4 LOC102724560 HNRNPA1P7 TRIM60P18 MARCKSL1 LYPD6 MAGEF1 ENDOG CDK5R1
PAX1 FGF13 KRT31 GRK6P1 HNRNPCP3 KLHDC9 MED14 ADAM23 COX7A2P1 CTRL ZMAT4 WBP2NL MCCC1 HEATR3 DCT GYG2 RHOQP2 SERBP1P1 MITF IGKC NACAP2 USP27X CMTM4 JAG2 LINGO1
PM20D2 KRT18P5 CHCHD7 TET2 PIBF1 ALG1L11P IGHV3-74 ILDR2 RAP2A OPLAH IFIH1 GTF3A RPL36A-HNRNPH2 WAS PEDS1-UBE2V1 SSTR1 RPL21P110 MIF HNRNPA1P11 MAGEA2 SKIDA1 RPL21P104 TRDC PHF6 CCDC88A
PCOLCE2 PAICSP4 HCG4P5 NEK2P4 RIOK1 IGLL5 LRRC37A6P CDK2AP2P1 KMT5A GARNL3 KRT8P50 GYG1 PCBP1 SNX19P2 HNRNPA1P27 SOX12 ANKRD34A HSPA8P4 MAGED1 TFAP2B PTPRC KRT38 LRATD2 MT3 DHX36
AASS MEIOSIN LYPLA1P3 FHP1 THBS4 ABRACL MED28P1 LINC01556 GOT2 NANP PLEKHO1 SERPINI1 NEK2P2 TPI1P2 EDARADD CD200 RPRM RARG USH2A FAM43A MS4A1 REXO4 RHOQ RUFY3 XPO1
NOP56P1 CD207 IQCJ-SCHIP1 LRRN3 RNF125 TNMD SLC25A41 NPPC ENSA TSPAN7 DYNC1LI2 SNX6P1 MTUS2 ASCL5 WLS TARDBPP2 CRB2 PI4K2B CHST7 SCFD2 FAM43B SLC44A1 RPSAP2 DENND1A NPM1P36
RPLP2 ABCB1 BRD7P2 OLFM3 EARS2 GALNT14 PHC1P1 ARG2 HNRNPA1P38 UBXN2A TENT5B MPHOSPH8 PAK2 XKRX TNIK HDAC5 HNRNPA1P56 CYBB TCIM RGPD4 DNAJA1P2 DCXR RPL17P20 RPL12P25 CHRNA3
POM121B HSFX2 HMGB1P3 CNR1 HS6ST3 NRXN1 DLG2 PCDH8P1 RASA4CP THEM6 ULK4P1 SCARF2 GPM6B RNF2P1 POLR1A USP32P2 RPL24P2 HPS4 CEP83 TMEM170A NBPF5P CHD1L SCNN1B CTAGE7P RPL9P29
KRT8P36 DNAJC3 TMEM33 SLC7A1 ZBTB34 CGB1 NKAIN2 RND2 CCDC150P1 FRMD5 CDCA7L HSP90AB2P MCTS2 MTCO2P9 LGMNP1 PEBP1 ERAS TREHP1 HNRNPA1 EEF2 NAA50 STXBP1 HMGA1P1 SDHDP6 VSIG2
IGDCC3 MROH8 LDHAP3 TENT4B SPATA31B1P REP15 CPA6 HOXC13 FRMPD1 GRAMD4P7 WIF1 LRRC37A15P PRPS1P2 MLIP XKR7 SOS1 PLAAT1 CLSTN2 FARS2 SRP9P1 NRK MRO LEF1 ZCCHC14 LMTK1
CHEK2P2 ADPRHL1 PUM2 OSTN ALG1L9P KCNG3 RPS3AP12 FAM219A STX11 H2AZP3 NMD3P2 UPF3A KRT39 BORA XPO4 DDX11L5 SPAG17 LDB2 HMGB1P8 RPS8P10 GOLGA8K TPT1 STRBP COL24A1 ZNF385B
TFAP4 GC BMS1P22 TRDMT1 RPL6P25 RPL5P8 RCC2P3 DENND6A FZD3 RPL10P15 TFDP1 PDCD5P2 ATP2B1 HOXD11 ZNF285BP EPHA6 DCLK2 RPS15AP38 CSAG1 ZDHHC8 CXCL11 ZC3H13 FOXN3 LHFPL6 LMX1A
RPS27P25 SEPTIN11 PSIP1 CXCR5 FZD7 NUTF2P2 HNRNPA1P41 SMKR1 KLF2P4 PCSK1N KDM4D RNF208 SHISA6 SERP1 PIPSL ARHGAP17 ERHP1 TTPA RXRG TNPO1P2 WDFY4 HMGB3P24 CBX1P4 PPM1E RUNX2
YWHAZP6 IL18R1 FOXL1 NF1P4 EIF2B1 ARHGEF26 PTPN1 HNRNPA1P12 LRRC24 DHFRP1 ADAM11 KHDRBS1 ADAM2 HSDL1 ALOXE3 RAPGEF4 TOP1MT PPP1CC UNG ZNF229 EPHA8 THSD7B RB1 COL13A1 RCBTB2
GGA2 MTCYBP23 HNRNPA1P28 RPL7AP14 PSME2P2 MCIDAS MUC20P1 EPB41L2 PARD3B POTEH ODC1 HNRNPLP2 ULBP3 IL1RAPL1 TMX2-CTNND1 LDLRAD3 RHOQP3 AKAP3 UBE2O DOCK3 RAD23BP1 DLX2 DHX40P1 PWWP3B COL3A1
RPIA UNC5B ATPAF1 SPAST ME2P1 TGFB2 MTX3 MARCHF10 KCNQ4 NCOA1 ZNF502 MFAP2 NOC4L MEGF11 IRS2 ZBTB45P2 RPSAP76 RPL14P3 BCL11A SLIT2 MYT1 TRAV41 RPL5P25 TTC41P RIBC2
RNF10 FER1L6 VPS8 IGLV3-1 EVX1 ENPP4 LRRTM1 BCL9 NMNAT3 BMP2K TXNDC5 BOP1 MCOLN2 CAMKV ELOVL4 RPL6P2 ANKRD20A17P TCEA3 GMPS GTF2F2 ASNSP3 HNRNPA1P1 DOC2GP GAPDHP46 FKBP1C
JADE3 MAP7D2 BEND5 ARMC12 DUSP19 TMX4 BEND3P1 SP9 POC1B-GALNT4 CDADC1 ASCL2 MSH6 ZNF709 HNRNPA1P43 EEF1B2P6 RPSAP3 BCKDHB ZNRF2P2 SYNGR4 UGT2B15 LINC00266-2P TDRD15 GTF3C4 HNRNPA1P66 TPTE2P5
KLF2 PTCD3 APCDD1 HMGB1P11 PPFIA2 FOXO3B STRN OGDHL GAPDHP40 DLL3 GOLGA8CP RPS10P27 PTPN20CP NR2E1 RPL5P34 NSD2 ARPC1A TRPC3 ISCA1P1 HOXD1 SDK1 OPRL1 COL9A1 KRT18P34 GRIP2
PMCH RPL13P RPL5P12 ENO4 GALNT18 KCNE2 PHKA1 IGHG4 NCBP1 PPARGC1A IGLV7-46 KRT18P59 ART5 GAREM2 HNRNPA3 ALDH1A1 LANCL3 GSPT2 LRRC58 RNPS1 CHCHD6 GPX3 MYADML2 CYP2U1 DUXAP8
MSANTD3-TMEFF1 FGD1 PAGE1 FKBP1A NXPH4 MIP CPVL KLF15 MANSC4 ADAM18 RPL35P1 HLA-DRA EFNB3 RPL7AP30 SETP7 GRPR PDCD6IPP1 GOLM1 CCNJP1 ULK4P3 SNCAIP PCNPP1 CCDC102A ZP3 GSTT2B
RNF128 ZNF204P VAX2 DBX1 AK4P3 RPL5P33 METTL15P1 FAM86JP NELFA KATNB1 ATP13A3 IGFBPL1 PARP1P1 MYRIP MTURN PTGES3L-AARSD1 MED15P9 CALM2P4 PLEKHG4 HMGN5 CD48 SMPDL3B DYRK2 DIAPH2 ADRA1B
SLC26A10P RPL4P1 TMEM86A ATP5F1AP2 POU3F3 HOXC11 RPL21P18 BRINP3 SYNPO2 MTHFD2 SMARCD1 PRICKLE2 MAPRE1 NF1P10 SPACA4 RFX6 ITGA9 KCNH7 CCDC178 BORCS7-ASMT RPL5P17 ABHD17B CEP170P1 NACA3P LIMS1
CYP7B1 SLC7A5P1 DUX4L34 ANKRD62 NFYAP1 CLEC4F SLC1A3 RTEL1P1 IFT80 DUX4L37 BMP6 ESD ENO1P4 CERS6 PSAT1P1 CD27 CHSY3 PKNOX2 BANK1 EIF3F ZCCHC3 HMGB1P31 IGHG2 SYCE2 RBM11
CDNF TMCC2 LRRC63 ETNK1 EIF4BP3 HMGB1P28 OGFRL1 HSD17B1P1 RGS4 PPATP1 MRPL23 TMEM171 DAOA DNAJA1P5 MTCO3P45 MEX3B GARIN2 OR2C1 YEATS2 FTCDNL1 PABPC1P2 TUSC1 FAR2P3 SLC16A1 SLC25A36
QPCT MYC SRP54-AS1 PKMP3 CYP27C1 RPS2P55 DLX1 ZNF837 TMEM131L RPL7P58 GSTM2 CHM SOX21 UBA1 FIGNL2 RPL12P15 RPL21P127 SYT9 PHOSPHO1 ANKRD26P1 CTNNA2 PGAM1P1 HSPD1P5 FRY CBLN1
HOXC12 RPSAP5 CYTIP EIF4A2P3 COTL1 EFHD1 DRC10 PELI1 MTSS1 LRRC49 EPB41L3 NKX3-2 IGHG3 CDX2 CCN3 LTK EVX2 FAM228A USPL1 ZNF639 NONO MAP3K15 GMCL1 GARIN5A HMGN2P18
BDH1 TMEM170B ZNF887P PROSER1 LPAR3 CNNM3 GLDC RPL22L1 NFATC3 SPMAP2L HNRNPA1P34 RHOXF1P2 UTP20 NRGN ABCC4 C9orf72 NREP RPL3P9 RASL11B DAPL1 RPL10P1 DCLRE1CP1 HELT ADAMTS19 MTMR8
MLNR F8A3 HLA-DRB8 FAM184A HNRNPA1P22 SPINK2 HMGN2P31 PGK1P2 GOLGA6L10 SNRPFP1 DOCK9 NKX2-1 TUBB4A HOXD8 MAP3K13 EIF3LP3 SLC25A22 FBXL22 CICP8 PLCL1 AMMECR1L OR9A3P BIN1 FRG1JP IGHV3-33
ZNF141 RPL23AP96 PLA2G4A RPL23AP49 RASSF10 RASL10B CD1C RPL5P15 TLN2 RPL29P12 PKDREJ LRGUK DPYSL5 MAGEA2B CSNK2A3 DACH2 KIT RPL3P7 AFF3 LY6G6D SNAP25 PARP8 MTND2P16 KRT33A AK4P2
AMER1 RPS7P15 NAP1L1P3 HMGB1P9 HNRNPKP2 SLC35B4 TBX3 BLOC1S5-TXNDC5 ZNF610 B3GALT2 ABHD10 TSHZ1 FAM131C TMEM252 IL17D RPL21P1 IPO5 HBQ1 NCBP2 CNDP1 ABITRAMP1 EIF4G1 POTEM UCHL1 CLGN
ANGPTL2 CSAG3 SEZ6L ING1 GPC5 RNASEH2B EEF1A1P1 FBRSL1 IGLC2 NF1P8 POLRMTP1 SMAD9 RC3H2 HDC CACNB4 ST13P5 PUS1 HNRNPA1P58 CES1 TRMT112P3 HSPD1P3 PTCH1 CCNF AMY2B ALX1
VDAC2P2 MED15P6 CD79A GAL SREBF2 GOLGA6L1 MAGEB17 PAX3 DSCAM RPL10P14 PCBP2P3 TIMELESS C1QL1 CHRM3 NDNF LBH LGI2 DLX3 ZSWIM5P3 ENSAP2 GNL3LP1 FARP1 RPS4XP6 RPL7P33 ESPNL
TAC3 HNRNPA1P20 C1DP1 HNRNPA1P70 MRFAP1 KLHL41 HCRTR2 ATOH7 MMGT1 WDR33 ACVR1C SH3BGRL2 IGHA2 RIBC1 POGLUT3 CSAG2 EFL1P2 DIPK1B PHF10 DRP2 NOP56P3 ANP32AP1 RPL7AP25 DNAJA1P3 IGHV4-59
RPL31P12 PCP4 MSI1 EEF1DP3 HSD3B2 FAR2P1 HNRNPA1P36 UBE2NL TENM4 RNF103-CHMP3 EIF4A1P2 LGALSL GATC KCNAB1 EIF3IP1 ACR SLC25A5P4 SLBP NHP2P2 RXFP2 LAG3 LGR5 GAP43 ISL1 PYCR1
KCTD9P6 MRPL30P1 CHRNA5 NEURL2 ADCY1 FGFR1 UBAC2 UST PRDM12 NCAPD2 EIF1AX TIPE2 PTP4A1P1 VAX1 GOLGA2P2Y MAN1C1 RPS27AP1 IGHV3-53 TPT1P4 MAP6D1 DIAPH3 PA2G4P2 CCDC175 SLC25A5P2 FHIP1A
NOTUM MINDY2 ERN1 TPT1P9 KLHL31 EMILIN3 MSH2 FUT8 EEFSEC DYTN CHN1 PITX2 SV2C MPV17L GPR173 H1-10 KRT13 AMBN RPL12P26 RPL9 SINHCAFP1 FZD8 CASKIN1 RPL12P38 PDIA3P1
RBM20 TUBB8P4 HSPA9P1 ZNF214 NAP1L1P1 ATL2 PLCB4 HNRNPA1P55 FUZ TEX38 CSPG5 WNT11 ADGRL3 GPR162 KIF5C PDE3A RPL7AP60 CNTNAP3P2 TMEM158 RPS3AP44 LDHAP5 PSKH1 RPL10P3 MTCO1P48 CHGB
ZAP70 AP1AR GPSM1 PRDM5 RGS9BP ARL6IP1 GPRC5D ZCCHC18 HSD17B14 APBB1 SMCO1 ROBO3 TFDP2 HNRNPCP10 CADM1 ZC4H2 CDC20P1 RPL7P44 ZKSCAN2 ZNF880 ITPRIPL1 ZNF711 OSBPL1A THSD4 DERL3
GREM2 TACC1P1 MGAM2 ME3 ISM2 RPS4XP14 OTUD7B MOB3B WARS2 CAPN6 WDR64 ANKRD31 CS APEX1 PKIA TCF7 ABCA3 LAP3P2 RBPJ RPL7AP58 BHLHA15 CITED1 IZUMO4 CTAGE12P SSR3
RAI2 NAP1L5 HNRNPA3P3 DDX11L2 HMGB1P37 GOLIM4 SYNGR1 MID1IP1 ARHGEF9 CCNI MTCO1P24 IPO8P1 HNRNPA1P32 RHOBTB1 CDIP1 CLIC4P3 ZNF704 CAMK1D CENPVL3 MAEL PPP3R1 INPP4A KRT20 ADAMTSL1 CBX5
DLX4 FAM81A SATL1 KLHL8 ZNF486 CCDC3 TBC1D3K GAS2L3 MBIP PPP4R3B TERT TELO2 CORO7-PAM16 BDH2 SLC39A12 LDHAP4 GPATCH11 SETP12 SLC35F3 IDO2 ABCB5 EDA CYP2D7 PTK7 FAM124A
TRMT61B TTYH2 HAO1 MAL2 ZNRF3 FABP2 NPM1P23 NPIPA3 MAFIP ABCB4 MFAP1P1 FBP2 ERFE CDH17 BMS1P7 RHBDF1P1 PRKG1 CFAP43 ANGPT1 RPL5P24 TSHR SPSB4 ANKRD18EP VN1R108P RPL27AP5
NKD1 NFE2L3P1 SV2A HSD11B2 NECAB2 SF3B4 RPL7AP6 SBK1 RHPN1 TCEA1P2 PIP5K1B RPL13 RARRES2P4 WDR5 EIF4A1P4 SNRPGP2 DDX53 RPS2 RPS6KA6 RPL17P1 PRSS56 HNRNPA1P62 RPS15AP1 GUF1 UGT8
HNRNPA1P35 KLHL13 BDP1P TPT1P5 COG6 ZNF696 LRRIQ3 IGHGP CHID1 BMERB1 FAM171A1 MORN5 LIMS3 PNPT1 SLC25A5P1 DNAH8 KLHL23 TCF4 CHRND RPL17P22 MYCN POGLUT2 SLC25A27 SEMA3D DUX4L26
FBLN1 HNRNPA1P6 CD79B ADAMTS13 NBPF4 RPS2P5 PDP2 RPL21P136 IPO5P1 PLIN4 CCDC160 BTBD2 CBX3P4 PNPT1P1 SACS GAREM1 NT5DC2 RPL5P9 SRD5A2 ERICH5 CRACD GCHFR PAIP2B AKAP11 DTHD1
KCTD8 NDUFAF4P3 EIF4BP6 RAB4B-EGLN2 CDKL2 ATOH1 MED4 HNRNPA1P69 DENND5B LRCOL1 RGS16 PLCH1 POTEI IGSF9 HLA-K IFIT1P1 DGKK TMEM47 NEFL RCAN2 PTGR3 FRMD7 CD4 ENHO HMGB1P41
BOLL FOXD1 SLC13A1 POLE HNRNPA3P12 FERMT1 PDZRN3 IGLVIVOR22-1 ERO1B BCRP4 EIF4A1P10 LHFPL1 ATP6V1B1 NPIPB1P CACHD1 HNRNPA1P10 FGF10 CROCCP5 ZDHHC20 SUSD4 PTPN2P2 UNC93B5 PGAM1P12 RPL5P29 CSTF2
PRPF3 FAM131B IPO7 POU5F1B STK24 TBPL2 ROR1 POLR1D EPYC RPL23AP38 GNB3 CLDN11 HERC2P7 MEP1B WDR17 LRRC37A9P OSTCP5 HNRNPA1P44 TSPAN12 SOSTDC1 HK2P1 GOT2P3 SPECC1L-ADORA2A TPT1P3 PAK5
APH1A ZNF540 EEF1A1P7 FNBP1P1 UBQLN1 FCER2 RARRES2P1 EEF1B2P4 RARB OSTC OR7M1P HMGA1P8 SMAD4 URGCP-MRPS24 CXADRP3 LARGE2 SPINK5 WDR45BP1 RAB6C-AS1 PFN2 TEKT4 NUFIP1 TEX26 CDRT15L2 KRT32
MBOAT2 CYCSP45 SH2B2 ATP5MC1P4 GCSH CCNB1IP1 GPC4 TENM3 CUBN REEP1 MET DBF4P1 MCL1 RNF148 TMEM106C RPL36AP51 SLC25A52 EFCAB8 HNRNPA1P16 OR7E14P PCDH18 NMD3P1 NUDT15 OR51E2 HSP90B2P
SMPD4 TMEFF1 KIDINS220 RNF133 RFC3 ADCY7 PPAT CAPN14 HTT ATP10D PAK3 RPL6 RPL9P18 PTCHD4 NWD2 ZNF703 PYGO1 HNRNPA1P26 DDX28 ERG NLGN1 KCNJ12 FAM47DP STPG2 EEF1A1
RAVER1 TMEM35A FAM86HP MEDAG FSD1L RPL14P5 STON1-GTF2A1L TXNRD3 SMO RPS7P4 WDR87 DEAF1 CAGE1 MAGEA4 SERPINH1P1 POTEF NPW FKBP11 KRT18P33 EPHX4 RPS17P5 CDKL5 CORT ADRA2C PSPHP1
HOXD3 EIF4BP8 PLTP MAP1LC3B2 KCNJ4 SAP130 CCDC54 HMGB1P4 TCERG1L SEPHS1P6 TUBGCP3 MAGEA6 CDH23 HNRNPA3P1 KPNA3 PPP1R14BP3 TBX10 DNAJC12 COX7BP1 IWS1 TDG GLI3 PRELID1P1 RCBTB1 N4BP2
ACTG1P9 SPAG6 AMPD1 EIF4A1P9 CYP39A1 MEIG1 TBC1D1 DUX4L27 EEF1DP1 TEX14 ADGRB2 SNRPEP2 HOXD12 GYS2 FABP5 HMGB1 CSRNP3 SLC16A10 EFR3B NF1P11 BCL2 RPL21P131 RPL21 DNAJC15 STPG3
TAF4B CD320 FSTL1 CROCCP1 TTC36 OTOL1 PGBD4P3 HAUS4 CD5 EEF1A1P42 OXR1 VWA8 RPL35A ALDH2 HNRNPA1P57 RPSAP7 CAMKK2 RHBDL3 RPL5P1 FBXO11 HES6 SETP4 SLC35E1P1 HLTF MIPEPP3
ARL2BP RPL18AP16 SIRT4 CACNB2 USP13 RPL3P3 PLAG1 NCKAP5 FZD9 FAM161A SP7 NUFIP1P1 PLGLB2 FXN ACTG1P20 UCK2 UBE2SP2 NANOS2 WNT16 ASXL3 MAP2K6 BEND4 RPS4XP5 NEDD8-MDP1 ALDH6A1
MARS2 ASB12 ACRBP HNRNPA1P9 ZFPM2 SUCLA2 HDHD5 TBC1D19 AZIN2 EDAR DUSP9 RPL5P18 PTPN20 NCOR1P1 GNAT3 AMIGO1 PCDH8 HNRNPKP3 RPS11P1 RMI1 SETP2 PYCR3 SUMO1P3 LIPI RFX3
TNFRSF19 MTCO2P16 TIGD3 LAGE3 CNN2P1 SMIM9 GOLGA6L6 SCML2 ZNF664 MAGEA10 CSPG4P5 EPSTI1 EPHA3 TMED10P1 NME5 STK38L JCHAIN SLC9A2 KCNIP4 NXPH1 RBM26 FANCL TSPAN33 PPP1R2 ARMC2
ADAMTSL2 LETM1P2 SAMHD1 FOCAD TLDC2 RPS4XP7 TMEM74 IGFBP2 GAA RIMS1 CRY1 NDFIP2 IGBP1P3 GJA1 UTS2B RRP1B GLRA2 EXOSC3P1 ANKRD13B UBXN7 AUTS2 ZNF725P HMGB1P20 SPATC1 TSPAN5
KLRG1 STK24P1 UBE2FP1 MTX1LP GOLPH3L ATP8A1 NF1P6 CD19 PIK3R1 RPL24P8 RNF157 DSG4 IMP4 CCDC80 TANC2 SLC7A8 RPP25 ZNRF2P1 PHGDH NCS1 ZBED1P1 HNRNPA1P23 MT1A CSRP2 PAX9
CUL4A GRAMD1B LEMD3 CHL1 ATRNL1 DSG1 MBTPS2 FNDC5 MED15P1 TNNI3K DZIP1L ASCL4 TBC1D14 CNPY1 TRIB2 KANSL3 HMGN2P41 IGLV1-36 COLEC11 VPREB3 PALD1 UGP2 GLP1R SLC33A1 PPM1B
ZFHX4 XPOT RUNX3 PHB1P20 ACTL6A GOLGA8S LRATD1 KASH5 ZDHHC1 CEP112 DCHS1 HFE MRPL57 CCDC140 TIPE3 PURG SCN5A TYRP1 ANP32E SPACA3 GLRXP3 DYNLL2 BAGE2 IL12A RFXAP
TTLL12 TEX21P EIF2A NOL4 KRT85 CCDC85A SKP2 IGHA1 HS3ST1 TTLL11 CEACAM21 HHIP ANKS1B SI PRRX1 EIF4BP7 ITM2B SOBP RPL13P12 RAB6C EEF1GP5 RPL5P3 KBTBD6 ZNF74 TOPBP1
CMTM1 FNDC10 MAP3K2 RPL3P12 MYO1D FBXL9P RPL5P35 CCDC117 NKX6-1 RPS2P46 RPL36AP39 RYR2 LPIN1 TMEM200A CCNB3 RPS7P13 NPM1P8 HERC3 TENM2 ZNF730 EPB41 NT5C1B DNM3 FKBP4P1 NF1P7
SELENBP1 ODAD4 MCF2 AGGF1P1 ZSCAN18 HNRNPA1P2 RPSAP14 RAB38 EIF3FP3 STON1 RPL21P17 NBPF6 ACTL8 ACKR3 SCN2A CNTNAP3B MIMS3P SDR42E1P5 SETDB2 GNAI1 CKLF-CMTM1 RPS2P7 CHTF8P1 GAPDHP31 PRKX
HNRNPA1P15 H1-0 PFKM SLC6A10P MMP11 DNAI1 NSUN7 SASH3 NOA1 ATP11C CEBPZOS TPM3P6 SKA2 PPIAP9 YWHAQ CACNA1B TSLIG3A CHAMP1 AGGF1P2 BRD3 RLN2 GOLGA8F CCNJ SLX1B NTN5
TMEM89 RAB27B PLA2G3 FRMPD3 KRT36 H3P36 CA7 ADAD1 GAPDHP62 HNRNPA1P19 CTSF NRTN CYP4F27P SLC6A2 RPL7AP4 ERCC3 RPL7AP7 MRPL30 EVI5 LTA4H ENOX1 UBE2SP1 PRKD3 AURKAP1 GABRA3
PIWIL2 FAM222A OR9A4 TARS2 PLEK FAM184B RGPD3 RPSAP11 EIF2S2P3 NBEAP3 PABIR1 NRG4 CLCN1 RPL37P6 HNRNPA1P64 HMGB1P5 GPC6 EPHA4 XXYLT1 PYGL NPNT CLYBL RPL12P2 PTMS RAI14
AFAP1 FLRT3 TPPP3 C1QL4 SMCO2 NPIPB9 GDF1 ARHGAP39 RPS2P48 FABP5P7 MBTD1 GNG7 RAB3C PREX2 STOX1 RSPO2 RPL31P7 ATP6V0D2 HOXD4 EEF1A1P8 RPL21P4 GAPDHP22 RPSAP44 RAB39B SLAIN1
FAHD2CP NUDT11 IGLC1 AMMECR1LP1 HSP90AA2P RPRD1A HNRNPKP1 DUSP2 CDH12 UPF3AP2 LIX1 ZFP3 FSD1 RSRC1 PGAM1P7 KCNK12 RPA4 HOXD13 SMC4 PSMC1P12 UBE2F-SCLY MGAM TBC1D4 MKI67P1 HSP90AA6P
IGHV4-34 RPL13AP3 VANGL2 FAM9B GRIK4 CENPI PLPP7 SNRNP48 LRPPRC RHOXF1P1 EMID1 CCND2 ANO4 PDX1 GTF3C2 LRRCC1 TLE1P1 RPL10 RNF180 RAB28 IRX2 GPR19 ALDH1B1 LINGO3 FAM13C
MSL2 PKD1P5 MBTPS1 SIX2 RNF168 QDPR UBE2K RPSAP45 HNRNPA1P25 DCAF16 DPYSL3 PMPCA SETP3 SLCO5A1 SHROOM3 ATP11B VMO1 RNF43 PTGER4 IL13RA2 PCCB DHX57 GPR75-ASB3 KDM2B ANKLE1
CSAG4 GPR179 LINC00265-2P PA2G4P1 ABAT RPS7P14 IRX6 RASGEF1B RPS7P8 KIF3C CATSPERT GPA33 FGF20 HDX NRARP UTP14C IGHV3-15 MEIS1 RUNDC3B AK8 TSSK6 ALDH1A2 RPS23P9 NRL EFCAB14
INO80B-WBP1 HNRNPA1P60 PRR22 FABP5P10 HMGN2 POLR1B WASF3 ZNF287 FAM234A DENND5A CHST11 SHLD2P1 ABCD2 PEBP4 PLD6 KCNK2 MED15P7 COL26A1 OCA2 MRPL35P2 ASPNAT IGHV1-24 TEX19 ENPP2 GSTT2
SENP2 PDE4D P3H4 CCDC138 EIF1AXP1 KCNJ11 PGAM5 TUB HNRNPA1P47 DACT1 NUP93 ZNF72BP SOX14 MYO1H LZTS1 TAGAP CYP2J2 NPIPB7 RPS15AP24 CATSPERQ CICP16 IGHM ACTG1 PARVB ATP8B4
ROBO1 IGHV3-13 ZNF853 LPAR1 RPL24P7 RIMS4 IGHG1 YY2 EMX2 SPATA6 FAM185BP LNP1 B4GALT6 RLBP1 MAGEA12 KRT8P12 ECEL1 CNOT6L TSPAN8 SSR1 ADD3 PPM1L RPL35AP35 RPSAP33 IGKV1-33
PHB1P3 ZNF658B HFM1 BACH2 CYP4F62P HAO2 MEX3A DDX4 WNT10B VASH2 PFAS POM121L2 GOLGA8DP DIPK2A TBCCD1 RPL3 DACH1 AMFR ZNF70 KLHL15 CCDC148 ZNF256 UBQLN4P1 CCDC28A-AS1 HNRNPKP4
MSTO2P PTGES3 SLC1A1 METTL27 NKX2-8 OTOGL B4GALNT3 DUXAP9 ATP6V1E2 RTN1 PDF ARHGEF33 RERGL POU3F1 MEF2C RPL23AP26 HNRNPA1P67 TRIM51JP KIAA1958 ENPP7P2 MCRIP2P1 PPIAL4D MT1G GLCCI1 HS6ST1
GRK4 HMGB3 CASK HOXB13 TH RPL23AP14 NAT10 MAOA KRT43P POU6F1 UBE2U ZNF781 EN2 SLC25A6P2 NEO1 HNRNPA1P42 HNRNPA1P73 SBF1P1 LRRC37A11P AACSP1 FOXM1 BLTP3B NRXN2 NOVA1 EGFLAM
BTLA TDO2 TDRD3 MPP2 B4GALNT4 DTWD2 DIRAS1 DDN TRAM1L1 PARP4P2 IGHD SCN3A ZCCHC12 TUBB1P1 DSPP SLC26A2 FBXO43 RNFT1P3 CEP78 MCC HSP90AA1 SMURF2P1 IRX5 SETP6 PHB2P1
DSC1 ALOX12B PI15 RPL7P11 SEMA5A PARD6A HNRNPA1P52 HOXD9 MTND4P35 CSNK2A2 HPDL TTC3P1 RRAGD AMOT NALF2 MYLKP1 HNRNPA1P51 SFT2D3 NPIPA2 NAT2 RPL34P33 H2BC19P MTND4P12 CNN2P4 TLX1
TEX10 P2RY1 NOP14 ETNPPL PCDH11X NHLRC1 FCRL4 LDHAP7 NHS ACTG1P10 VN1R83P DOCK11 ZNF879 CNOT1 NUDT10 FHOD3 HNRNPA1P13 PODXL2 GPR27 STXBP6 RPL23AP57 DLEU1 P2RY10 SOX5 GINS3
ENPP5 CERS1 ZNF718 CARMIL3 OTUD7A KLF2P1 SUPT16H SLC25A24P1 PCDH19 MAPRE1P3 SLC39A8 TREX2 UBQLN2 RPS4XP8 PYY2 ATF4P2 ANAPC1P1 BNIP3P1 SEMA6D RASGRP1 SUPT16HP1 LRRC4C ZNF575 NACAP5 LHX2
BMS1P15 VCF2 ELAVL2 ADAT3 ST6GALNAC3 KCTD12 ACTG1P24 FRAS1 PRRC2B METTL9 HOXA13 PROK2 NPM1P6 BARHL2 HNRNPD IGLV1-51 HOOK1 CFAP100 YWHABP2 JSRP1 FZD10 UQCRC2P1 KREMEN1 ZNF503 ATF4P1
PGM5 TSNAXIP1 SLITRK6 POTEG CCDC50 HS6ST1P1 SLC8A3 KCNA6 LCLAT1 GOT2P2 LRRC18 GSTCD EEF1A1P15 MRPS31P4 WDR88 IL17RD VSX2 ZNF516 RPS4XP16 FGFBP1 LSAMP IGKV3OR2-268 IGHV3-66 LIX1L BRD7
DPY19L2P3 RPL23AP97 PKP2 TBX21 HSPE1P3 LRTM3 PARM1 BOLA1 ZNF385A SCN4A KRT41P RPL27AP8 MMP16 RPSAP19 SULF1 RPL34 MZT1 IGLV6-57 TMEM177 ZNF727 FOXN4 RPL29P23 HOXD10 MPP4 GRB14
CAVIN4 CTDSPL RPL23AP58 MPPED2 UQCRFS1P1 CTDSP2 CXXC4 EHD3 EML4 PLAGL1 PRDM6 NECTIN1 MAGEB6 ASB13 UGGT1 KLRG2 NELL2 MIPEP GPRASP3P1 DDX11L1 HNRNPA1P71 RPL13P2 OGFOD1P1 XK RAET1K
GRID2 MYOM2 BAHCC1 CPNE7 DUX4L50 TRPV4 SMTNL2 SCRT1 KLF7P1 HNRNPA3P6 RPS24P8 CELSR3 SLC38A4 MYO1E MRPS36P1 NT5M RPS27AP2 FXYD6 CYP26B1 HMGN2P17 HSPH1 HSPA8P1 TET1P1 TMEM178A MCM2
AXIN2 NPM1P9 ZNF319 CEND1 FAM91A3P KRAS DLG1 PABPC3 SMIM45 GPRASP3 OPA1 ASS1P2 CDK8 KRT37 EIF2S2P4 KIF4B DDX50P2 SLC25A24P2 CISD2 OSR1 GALNT4 RTL9 SALL2 RPS2P35 SPIN1
LRFN1 MTATP6P16 GABRB1 SLC25A5P6 HLA-DRB3 LYPD8 DUSP22 IPO8 CXCR4 KBTBD11 CKAP2 TRIM61 HSPD1P1 MDH1 RPS4XP11 TRMT2B HEYL HS6ST2 UCHL3 SCML2P2

Set: COLO 320
